Organism: Mus musculus
Source: miEAA, miRTarBase mature

microRNAs (4):
- mmu-miR-7b-5p
- mmu-miR-190a-5p
- mmu-miR-34b-5p
- mmu-miR-181a-5p

microRNA set: Fam168a
